Gene set: Fingernail Dysplasia
Species: Homo sapiens
Database: Harmonizome dataset DisGeNET Gene-Disease Associations
Description: An abnormality of the development of the fingernails. (Human Phenotype Ontology, HP_0100798)
Link: https://www.disgenet.org/browser/0/1/0/C4020952
Set type: disease
Association: gene-disease associations curated from genetic association studies
Measurement: genetic association by data aggregation from genome-wide association and other genetic association studies

Genes (11):
NXN, TP63, ROR2, DVL3, DVL1, GJA1, FZD2, SOST, WNT5A, TFAP2A, LRP4
